microRNA set: GO0032331 negative regulation of chondrocyte differentiation
Species: Mus musculus
Database: miEAA, miRWalk GO mature

microRNAs (16):
mmu-miR-340-5p, mmu-let-7b-5p, mmu-miR-301b-3p, mmu-miR-106b-5p, mmu-miR-425-5p, mmu-miR-297a-5p, mmu-miR-20a-5p, mmu-miR-145a-5p, mmu-miR-124-3p, mmu-miR-541-5p, mmu-miR-122-5p, mmu-miR-324-3p, mmu-miR-17-5p, mmu-miR-9-5p, mmu-miR-15a-5p, mmu-miR-200a-3p
